Transcription factor: NFIL3 (nuclear factor, interleukin 3 regulated)
Species: Homo sapiens
Database: ChEA3 tissue library, endocrine glands
Content: genes co-expressed with the factor in samples of this tissue

Co-expressed genes (300):
GEM, ZNF670, TNFSF9, ETF1, FEM1C, MAFG, CHD1, RP11-18B3.2, USP36, ZNF878, ZSWIM6, ELL, RELT, ZNF35, RLF, ADNP2, CCNT1, MARK2P8, CELF1, RP11-575G13.2, SIRT1, CBX5P1, RBM15, PPP1R15A, LRTM3,
KPNA4, ZBTB34, CDK5R1, CTD-2540L5.9, CBL, SLC19A2, B3GNT5, HIF1A, NUFIP2, LCORL, MTND5P26, POLR3D, DYRK3, ZBTB11, TRMT61A, AC002075.3, ZNF654, COX6A1P2, TOR1B, SRFBP1, MFAP3, GNA13, MAPK6, SMCR8, FOXD1,
RRAGC, PI4K2A, RP11-235P11.1, ADAM21, ZNF280A, SRP72P2, RP11-393I2.2, ZNF281, MEX3B, LRRC8E, MAGEA3, GPR3, MXD1, CTBP2P8, PAQR3, ZNF473, RAB8B, VPS18, MAGEA2, HMGB1P14, CLDND1, ARL5B, M6PR, MTND4P32, CLCF1,
ZBTB21, TSC22D2, SQSTM1, MID1, TAF4B, ABHD5, FERMT2, GAD2, OCLM, TLCD3A, NUP58, ADAM20, ZBTB6, LAMP2, PRNP, ITPRIP, MCTP1, ADM, ILRUN, RBM27, PPP1R15B, SNAPC1, AGFG1, RCOR1, TATDN1P1,
YOD1, FTH1P15, SLC7A5P2, RP4-814D15.1, NEU1, ZNF695, MYSM1, RP11-59E19.3, RBM12, RP11-529H22.1, TMED7-TICAM2, RNF114, EPG5, SLC3A2, HEXB, SOCS4, TMEM38B, ENTPD7, DDX20, FOXN2, ELK1, RALGAPA1P1, RASAL2, GPR176, KLHL15,
PPTC7, PVR, DIPK2A, NEMP1, PTGS2, DOHH, DLX2, IFRD1, RP11-397P13.6, SLC7A5P1, MEX3C, CEP295NL, PLAGL2, UHRF2, CRY1, FRMD6, SLC35A2, OSBPL8, CDKN2AIP, TAF9, ZNF787, PDHA1P1, TMPRSS15, C4orf46, GNG12,
KYAT1, TXNDC16, ZFYVE1, SGPP1, PLEKHF2, TIPARP, ZSCAN20, PWWP2A, OSER1, ZSWIM4, CREBRF, HES4, NUP153, TUFT1, ADCY10, RP11-156P1.2, ULBP2, ZNF207, CDK2, MIPEPP1, RAD17P2, BACH1, UBTD2, HECA, RNF175,
KLHL11, RLIM, SCML1, RPRD1B, GAS2L3, ATG14, RP11-536L3.4, RPL7AP65, YWHAG, SPMIP2, RP11-392O18.2, RRN3, SEC61A2, VAC14, OTUD3, YES1, PMAIP1, NBPF19, PPP2R2A, TRPC4, LYPD1, WDR49, MIMS1, STX3, TXLNG,
TAF5, ZNF805, AMD1, TFRC, GABRQ, MAGEA2B, GNL2, SHOX2, NGF, RP11-737O24.3, GBE1, ZBTB43, LIN54, RBM24, THAP1, BATF3, MAPK6P3, ODC1, URB2, ZBTB10, TEX10, ARL8B, RPL21P121, ERF, WDR47,
PUM1, SLC4A10, PLD6, TRPM7, IQCJ-SCHIP1, KRT18P7, MTCYBP32, RP11-767N6.2, CAVIN1, NCR3LG1, ZBED6, KCTD7, MED1, PAICSP1, AC006486.9, RPSAP52, FASTKD5, ADAM17, ATP6V1B2, CTD-2102P23.1, RPS26P6, RP11-544O24.2, HACD2, KITLG, ZNF317,
SLC16A1, DUSP3, ADORA2B, PNP, RNF103-CHMP3, NAP1L4P1, KLF10, AOC2, HNRNPK, KLHL26, RBM48P1, SERTAD2, TFAP2E, EAF1, MAPRE1, ULBP3, EPHA5, ZNF263, OVGP1, RAB3B, HRH1, SIX4, TNPO2, SCYL2, ATP13A3,
DNTTIP2, PTAR1, ZNF322P1, EIF5A2, AC009022.1, HNRNPA1P68, TOP3A, CTD-2410N18.5, BAGE2, GPC5, AC010240.2, FBXO33, SDCBP, ZC3H12A, RP11-201O14.1, SKIL, ZNF441, RP11-225N10.3, ZNF57, PEA15, PVRIG2P, TET3, LSMEM1, MAP3K19, MOB1A
